# PTK2

Organism: Homo sapiens
Source: miEAA, miRTarBase mature

microRNAs (9):
- hsa-let-7c-5p
- hsa-let-7e-5p
- hsa-miR-135a-5p
- hsa-miR-138-5p
- hsa-miR-193a-3p
- hsa-miR-21-5p
- hsa-miR-379-5p
- hsa-miR-543
- hsa-miR-7-5p
